negative regulation of nitric-oxide synthase activity (GO:0051001)
Rattus norvegicus, miEAA, GO Annotations mature

microRNAs (1):
- rno-miR-27b-3p
